Transcription factor: ZNF250 (zinc finger protein 250)
Species: Homo sapiens
Database: ChEA3 tissue library, lung
Content: genes co-expressed with the factor in samples of this tissue

Co-expressed genes (300):
ZNF225, ZNF665, HELB, FOXL2NB, ZNHIT3, TCAF2, HINFP, EIF4E, ZNF169, MTO1, A1BG, ZC3H12D, ZBTB25, RP5-1000K24.2, ZNF200, ZNF568, CLK3, BCAS3, ZNF793, RGR, CRYBB2P1, ZKSCAN3, CFAP92, ZNF555, TMEM106A,
RP11-307A17.2, PDE6A, CYP20A1, RPS6KA5, ALG11, C2orf81, DELEC1, CYP27C1, VWC2, TBCK, RP11-646I6.3, GABPB1, ZNF766, SLC26A8, ZNF7, ACSL6, CTC-281F24.3, CCDC150, GLRA3, HTN3, PAAF1, KRABD5, IGHVII-30-43, CATSPER2, ZNF557,
CATSPERG, CCDC90B, PDE12, MCPH1, SLC25A53, FRG1HP, ZNF506, PGBD2, KIR3DX1, NARF, SMIM8, RP11-44F14.1, ZNF713, RNF222, ZNF383, RP11-226E21.4, ZNF585A, ANKLE1, CYB5R5, HAMP, FAM221A, TPH2, OPRD1, RNF115, CLEC3A,
ACBD7, GTF2IP7, PIGP, LRCH3, EYS, ABRAXAS1, CA5A, QTMAN, ARSG, PRSS40A, SERPINA10, RBM48, TCF23, PAPOLG, MTRFR, ZNF674, TBC1D32, FAM227A, ZNF571, NANOG, PPP2R2B, NIBAN3, AGO3, CYB5R4, MED9,
DNTTIP2, SLC60A2, AC017081.1, AC017081.3, RILPL2, ACSM2A, KCNB1, TYW5, TAF8, KIF6, RIC3, REL, MCF2L2, TM2D3, SLC35E3, DRAXIN, S100PBP, ZSCAN22, RP11-644F5.10, ZNF519, RP11-308D16.2, MGAT4C, ASB3, NXNL2, ZNF529,
CRLF3, NOS2P3, SLC51A, TSSC2, XRCC2, MYT1L, LRRTM4, FAM153B, ACOT11, LINC02210, FCRL2, KIAA2012, AC156455.2, AC073333.1, CRX, CYSLTR1, C2orf92, OTUD7A, GALR1, CHRNA7, AC004813.1, GYG2P1, RRN3P1, PPP5D1P, RAD51D,
TAMM41, ZC3H6, CMSS1, PLEKHD1, ZNF527, PARP15, INO80C, SLFN12L, DPH6, BCAS4, ZNF670-ZNF695, RP11-111M22.2, ZNF394, THAP6, THUMPD1, TECRL, KCNA7, WHAMM, CEP43, POC1B, ZNF429, GLIPR1L2, C15orf40, RP11-74M13.4, RIMS2,
LINS1, CHP2, SNRNP35, RDH16, RP1-76C18.1, ZNF549, POLR1HASP, ZNF844, SLC4A8, GSG1, KLRD1, MYLK3, TMEM212, XKR9, RP11-484L7.2, GABRG3, NOS1, TRIM73, ZNF445, C4orf36, RP11-153M7.3, RP1L1, ESCO1, RNFT2, CHST12,
RP11-9J18.1, SPP2, CCDC122, ZNF493, ZNF850, ATCAY, FER1L5, CHEK2, METTL21A, AC008565.1, TCERG1L, EFCAB3, PCDHA4, FAM47E, ENPP6, ZNF675, UNC13C, MED17, ZNF785, ZNF430, ZFP82, IGFL4, NPAP1, HERC2P8, HERC2P5,
HTN1, FNTA, LY9, ZDHHC24, RP11-749H20.3, SHPRH, SSBP2, SLC7A14, SV2C, OR4A14P, TNFRSF9, OPHN1, AC008072.1, LRRC57, ELMOD3, CCDC30, STOML1, FRRS1L, GRM7, CFAP69, GADL1, CCDC125, EPC1, EPPIN, RPAP2,
C2CD3, SLC14A2, FGGY, ZNF667, CCDC171, RP11-504P24.3, ZNF471, SNX29P2, FAM228B, RP11-402K9.1, MYO15A, SAR1B, FBXO24, RP11-10O17.1, SLC2A5, LINC00680, CCDC169, SFXN2, LDHAL6CP, POU6F2, KCNK6, DRC8, MROH7, ZC3H11D, UNC80,
L2HGDH, C5AR2, XKR4, ZNF556, KPNA5, DPY19L2P2, HLA-L, TPTE2P2, GNRHR2, PGM5P2, UTS2B, AL023806.1, DMC1, NME7, ZNF788P, BCRP2, DNM1P46, WDPCP, GTPBP10, CCDC158, CGAS, SULT1B1, ZNF564, ZNF773, AP002962.1
